Organism: Rattus norvegicus
Source: Alliance of Genome Resources disease annotations
Evidence codes: IEA electronic annotation

Associated genes (1):
- Fmr1 (fragile X messenger ribonucleoprotein 1): implicated via orthology, IEA based on FMR1 (Hsa)

Disease: primary ovarian insufficiency 1
A primary ovarian insufficiency that has material basis in premutations in the FMR1 gene on chromosome Xq27.3, within a region defined as POF1 (Xq26-q28).
Identifier: DOID:0080857
Synonyms: FMR1-related primary ovarian insufficiency; fragile X-associated primary ovarian insufficiency; Fragile X Premature Ovarian Failure; POF1; premature ovarian failure 1
Parent terms: is a X-linked monogenic disease; is a primary ovarian insufficiency
